Organism: Homo sapiens
Source: Harmonizome dataset GO Biological Process Annotations 2025
Set type: biological process
Association: gene-biological process associations from curated gene annotations
Measurement: association by literature curation

Genes (26):
- ACOT7 (acyl-CoA thioesterase 7)
- ALOX12B (arachidonate 12-lipoxygenase, 12R type)
- GPX4 (glutathione peroxidase 4)
- GSTM2 (glutathione S-transferase mu 2)
- CYP2C9 (cytochrome P450 family 2 subfamily C member 9)
- GSTM4 (glutathione S-transferase mu 4)
- ACSBG1 (acyl-CoA synthetase bubblegum family member 1)
- PTGS2 (prostaglandin-endoperoxide synthase 2)
- ELOVL6 (ELOVL fatty acid elongase 6)
- MUSK (muscle associated receptor tyrosine kinase)
- ALOXE3 (arachidonate epidermal lipoxygenase 3)
- CYP1A1 (cytochrome P450 family 1 subfamily A member 1)
- CYP2E1 (cytochrome P450 family 2 subfamily E member 1)
- ALOX15 (arachidonate 15-lipoxygenase)
- ALOX15B (arachidonate 15-lipoxygenase type B)
- ALOX5 (arachidonate 5-lipoxygenase)
- ASAH2 (N-acylsphingosine amidohydrolase 2)
- CYP1A2 (cytochrome P450 family 1 subfamily A member 2)
- GSTM1 (glutathione S-transferase mu 1)
- ACSBG2 (acyl-CoA synthetase bubblegum family member 2)
- ALOX12 (arachidonate 12-lipoxygenase, 12S type)
- CYP3A4 (cytochrome P450 family 3 subfamily A member 4)
- LTC4S (leukotriene C4 synthase)
- LOC107987479 (cytochrome P450 2D6)
- CYP2C8 (cytochrome P450 family 2 subfamily C member 8)
- GSTP1 (glutathione S-transferase pi 1)

Gene set: long-chain fatty acid biosynthetic process
The chemical reactions and pathways resulting in the formation of long-chain fatty acids, any fatty acid with a chain length between C13 and C22. (Gene Ontology, GO_0042759)
Link: http://amigo.geneontology.org/amigo/term/GO:0042759
